# PMC6348405 F3

Organism: Homo sapiens
Source: Enrichr library PFOCR Pathways 2023
Set type: genes read from a pathway figure of a published paper
Resource: https://pfocr.wikipathways.org/

Genes (9):
COX10 MFN1 ATF4 MFN2 ATG7 FXN SESN2 ALDH2 FGF21

Study: PMC6348405
